Organism: Pseudomonas aeruginosa PAO1
Source: Gene Ontology annotations
Aspect: molecular function
Evidence codes: IBA biological aspect of ancestor; IEA electronic annotation

Genes annotated directly (1):
- folD: enables, IEA; IBA

GO term: methenyltetrahydrofolate cyclohydrolase activity
Catalysis of the reaction: 5,10-methenyltetrahydrofolate + H2O = 10-formyltetrahydrofolate.
Identifier: GO:0004477
Synonyms: 5,10-methenyl-THF cyclohydrolase activity
Parent terms: is a cyclohydrolase activity
